Transcription factor: ZNF382 (zinc finger protein 382)
Species: Homo sapiens
Database: ChEA3 tissue library, ovary
Content: genes co-expressed with the factor in samples of this tissue

Co-expressed genes (300):
SLC35E3, SSTR2, TMEM45A, SAG, ATXN3, PCDHA4, TRIM72, TOGARAM2, ASTN2, ZNF26, CACNA1A, ADAMTSL3, HNRNPA1P54, EPB41L4A, OPHN1, RPS6KA5, ZNF66, STK33, MTRFR, ZC3H11D, FAM241A, MORC4, FAM221A, CCDC125, RPAP2,
ASB3, BORCS8, MAB21L3, INTU, HINFP, CCDC144A, ZBTB8A, GABPB2, ZNF397, ZNF101, HELB, MIPOL1, C4orf36, PEAK1, NOPCHAP1, RASEF, KPNA5, C2orf92, FSIP2, FRK, ZNF519, CCDC122, NEGR1, KCNB1, ZNF70,
WDPCP, MPV17L, USHBP1, BLOC1S6, ZNF445, CLN5, LRMDA, HLA-DQA1, ZNF556, ZKSCAN3, KLRD1, RP11-124L9.2, ZNF829, TSPAN10, CYSLTR1, L2HGDH, TBC1D8B, GNRHR2, SLC38A6, CFAP69, TMEM266, POU2AF1, AGO3, KIAA1328, FAM228B,
ZNF506, CYB5R5, ZSCAN30, CCT6B, DPPA4, ATP10B, CYB5R4, NEDD4, RP11-44M6.3, ADAM32, GDPGP1, CYP3A5, CDKL5, SULT1B1, KIAA2012, ZBTB25, REXO1L1P, ZNF665, ABCC9, LRRC57, HLA-V, ZNF585B, MYLK3, RP11-814E24.1, AC092933.4,
TRMT9B, IGHVII-30-43, TMEM212, GSDMB, TAF8, ORC4, PEX26, NUPR1, ODF2L, CACNA1D, KCNK6, MDM4, ACTR3BP2, NUGGC, FTO, SLC1A6, NECTIN4-AS1, CA5A, TESPA1, CEACAM22P, OLA1P3, TARM1, RP11-111M22.2, ATP9B, ZNF716,
CFLAR, RP11-566K19.12, DAPK2, AC073065.3, CFAP221, PLEKHA3, AL691477.1, ZNF844, METTL2B, ABRAXAS1, CATSPERG, AC144838.2, GABRP, SFI1, HHLA2, CFAP92, TANGO2, AL354828.2, CHST12, SGK3, ZNF587, BTBD19, ADAMTS4, SOD2, TCAF2,
SEPTIN7P2, PDE12, DDHD1, IGHVII-20-3, TMEM192, ZNF814, PCSK7, AC007347.1, STARD9, DPY19L2P2, GSTO2, CFAP54, RAD51D, ZNF273, MSH5, LRTOMT, RP11-484L7.2, ZDHHC15, ZNF100, RILPL2, NDUFV3, ZNF280D, GTF2IRD2, NANOG, FGF13,
TMEM182, HYKK, AL365202.1, XRCC2, LSAMP, NSRP1, ZNF321P, MROH7, ZNF37BP, PGM5P2, MYORG, TCEANC2, RP11-307A17.2, AKR1B15, AC004824.1, AC004824.2, USP33, ARMC10, NTRK3, ZNF8, RP11-59E19.3, HEMK1, RP11-286N22.8, NOL9, YIPF4,
ZNF483, WDR31, ZNF154, PCSK5, CT476828.21, CT476828.5, PLEKHM1P1, BTBD7P1, RNFT2, ALG11, SKINT1L, SBF2, SENP7, ZNF383, ETFBKMT, CFAP53P1, CASP10, AL353898.1, SPINK9, TMCC1P1, ATAD3C, GATD1, MTND6P14, ORAI2, PCDHGA6,
TMEM78, FRMPD1, SLC4A1APP2, TCF23, CCDC150, ZNF426, NOTCH4, MTCO1P49, TMEM213, GPR137C, RP11-74M13.4, ZNF713, PABIR3, APOL4, PGBD4, ABHD18, AC131263.1, ZNF708, CYB561A3, RP1-76C18.1, CCDC169, AC073657.1, LRRTM4, HHLA1, SZT2,
SLC7A14, SRGAP1, HOOK3, ZPR1, WTIP, DMAC2L, NPM1P40, FBXL18, ZNF766, MTCYBP15, PCNX2, AC073333.1, RP11-10O17.1, CHP2, HLA-L, MAGI2, ZNF549, UNC80, DUSP19, KYNU, TOGARAM1, ZNF670-ZNF695, ZNF554, RP11-526A4.1, MAPKAPK5,
AP006285.1, AP006285.2, RNF115, MTND2P7, LYRM7, ZNF419, KLLN, ZNF471, AC110926.4, RP11-153M7.3, CCNT2P1, MTCO1P47, ADGRF2P, NKAP, AC007326.1, PPP1R26P3, TSLIG3C, RP11-740C1.2, RP11-304C12.4, RP11-162O14.1, RP11-162O14.2, SFT2D2, ART4, SPTLC3, LAIR1
